Organism: Saccharomyces cerevisiae S288C
Source: Gene Ontology annotations
Aspect: biological process
Evidence codes: IBA biological aspect of ancestor; IDA direct assay; IEA electronic annotation; IGI genetic interaction; IMP mutant phenotype; RCA reviewed computational analysis

Genes annotated directly (8):
- URA2 (bifunctional carbamoylphosphate synthetase/aspartate transcarbamylase): involved in, IDA PMID:181668; IMP PMID:4550660; IEA; IBA; 1 more
- CPA1 (carbamoyl-phosphate synthase (glutamine-hydrolyzing) CPA1): involved in, IEA
- URA5 (orotate phosphoribosyltransferase URA5): involved in, IMP PMID:4550660; IBA; IEA; RCA
- URA3 (orotidine-5'-phosphate decarboxylase): involved in, IMP PMID:4550660; IMP PMID:5651325; IEA; IBA; 1 more
- URA1 (dihydroorotate dehydrogenase): involved in, IDA PMID:10871048; IMP PMID:4550660; IMP PMID:5651325; IEA; 2 more
- URA10 (orotate phosphoribosyltransferase URA10): involved in, IGI with URA5 PMID:2182197; IBA; IEA; RCA
- URA4 (dihydroorotase): involved in, IMP PMID:4550660; IBA; RCA
- URA6 (bifunctional uridylate/adenylate kinase): involved in, IDA PMID:8391780; IEA; RCA

Genes annotated directly: involved in, RCA (6):
- CDC21 (thymidylate synthase)
- CDC8 (bifunctional thymidylate/uridylate kinase)
- DUT1 (bifunctional dITP/dUTP diphosphatase)
- URA7 (CTP synthase URA7)
- URA8 (CTP synthase URA8)
- YNK1 (nucleoside diphosphate kinase)

Complexes and other annotated entities (2):
- Ribonucleoside-diphosphate reductase variant 2: involved in, RCA
- Ribonucleoside-diphosphate reductase variant 1: involved in, RCA

GO term: 'de novo' pyrimidine nucleobase biosynthetic process
The chemical reactions and pathways resulting in the formation of pyrimidine nucleobases, 1,3-diazine, organic nitrogenous bases, beginning with the synthesis of a pyrimidine ring from simpler precursors.
Identifier: GO:0006207
Synonyms: 'de novo' pyrimidine base anabolism; 'de novo' pyrimidine base biosynthesis; 'de novo' pyrimidine base biosynthetic process; 'de novo' pyrimidine base formation; 'de novo' pyrimidine base synthesis
Parent terms: is a pyrimidine nucleobase biosynthetic process
